# PD020562

Organism: Homo sapiens
Source: Probes & Drugs

Targets (4):
- MAPT (microtubule associated protein tau): biochemical pActivity 6.9
- TRPV1 (transient receptor potential cation channel subfamily V member 1): activator
- OXER1 (oxoeicosanoid receptor 1): agonist; biochemical pActivity 6.85
- ALOX5 (arachidonate 5-lipoxygenase): biochemical pActivity 5.7
